# abnormal hair texture

Organism: Mus musculus (genes given as human orthologs)
Source: Harmonizome dataset MPO Gene-Phenotype Associations
Set type: phenotype
Association: gene-phenotype associations from phenotyping studies of knockout mice
Measurement: association by various assays depending on phenotype

irregular or unusual appearance of the structure of the hair (Mammalian Phenotype Ontology, MP_0002074)

Genes (47):
TGFA EDA VEGFA KMT2A ZDHHC13 EPG5 KRT71 FOXQ1 EFEMP1 SCD KRT17 INHBA TGM3 KRT76 GOLM1 FBLN5 ARPC4 EGFR FOXN1 ZDHHC21 KRT75 HOXC13 KRT25 ACD LMNA
SGSH PKP3 C8orf44-SGK3 NCOA3 LIPH GATA3 MPZL3 TMEM79 PRSS8 COL1A1 AGPAT2 DSG4 FGF7 CTSV IL2RB ATP7A PRLR EDARADD SQSTM1 EDAR NFKB1 ERCC2

Link: http://www.informatics.jax.org/searches/Phat.cgi?id=MP:0002074
